Atp6v1g1
Mus musculus, miEAA, NPInter mature

microRNAs (7):
- mmu-miR-679-5p
- mmu-miR-677-5p
- mmu-miR-3099-3p
- mmu-miR-878-3p
- mmu-miR-1950
- mmu-miR-872-3p
- mmu-miR-21a-3p
